Organism: Mus musculus
Source: miEAA, miRWalk GO mature

microRNAs (4):
- mmu-let-7b-5p
- mmu-miR-181a-5p
- mmu-miR-30e-5p
- mmu-miR-155-5p

microRNA set: GO0006926 virus infected cell apoptotic process
